Organism: Homo sapiens
Source: Rat Genome Database disease ontology annotations
Evidence codes: IAGP association of genotype and phenotype

Genes annotated directly (1):
- APOC2 (apolipoprotein C2): IAGP from OMIM

Disease: familial apolipoprotein C-II deficiency
A familial chylomicronemia syndrome characterized by onset in adolescence or adulthood of hypertriglyceridemia and fasting chylomicronemia that has material basis in homozygous or compound heterozygous mutation in the APOC2 gene on chromosome 19q13.32.
Identifier: DOID:0111418
Synonyms: APOC2 deficiency; APOC2-RELATED DISORDER; Apolipoprotein C-II Deficiencies; Apolipoprotein C II Deficiency; familial APOC2 deficiency; familial apoC-II deficiency
Parent terms: is a autosomal recessive disease; is a familial chylomicronemia syndrome
